Compound: PHA-680626
Species: Homo sapiens
Database: Probes & Drugs

Targets (4):
- ABL1 (ABL proto-oncogene 1, non-receptor tyrosine kinase): biochemical pActivity 7.19
- AURKA (aurora kinase A): biochemical pActivity 7.19
- PLK1 (polo like kinase 1): biochemical pActivity 6.28
- BCR (BCR activator of RhoGEF and GTPase): biochemical pActivity 7.19
